# Malignant cylindroma

Organism: Homo sapiens
Source: Enrichr library Rare Diseases AutoRIF Gene Lists
Set type: genes associated with a disease
Resource: https://amp.pharm.mssm.edu/geneshot/

Genes (282):
ABCG2, ABO, ACCS, ACTA2, ADA, ADAM9, ADAMTS9, ADK, ADM, AFP, AGA, AKR1B10, ALCAM, ALK, ALPP, AMACR, ANG, APOD, ARC, ASL, ATF1, ATM, AVP, BAD, BAX,
BCL2, BCR, BDNF, BPIFA1, BRAF, BRCA1, BRCA2, BSG, BTBD7, BUB1, C3, CAD, CASP3, CASP9, CAV1, CBLIF, CCK, CCNB1, CCND1, CCS, CD1A, CD34, CD44, CD5, CD9,
CDC7, CDH1, CDK4, CDKN1A, CDKN1B, CDKN2A, CDKN2C, CEACAM1, CEACAM5, CHIA, CKAP4, CLDN4, COIL, COL9A3, CRTC1, CRTC3, CSK, CTAG1B, CTNNB1, CTNNBIP1, CXCL12, CXCL2, CYLD, DAPK2, DCD,
DDX43, DEFB1, DPT, DYSF, E2F1, EED, EGF, EGFR, EML4, EN1, ENDOU, EPCAM, EPHA2, ERBB2, ERBB3, ETV6, EWSR1, EZH2, FABP7, FAS, FGF1, FGF2, FGFR1, FGFR3, FHIT,
FN1, FOLH1, FOXA1, FOXC1, GAGE1, GAGE2A, GAN, GATA3, GDA, GFAP, GJA1, GLI1, GMNN, GP5, GP6, GPC3, GPI, GPM6B, GPX1, GRP, HAL, HBD, HGF, HGS, HMGA2,
HMMR, HOXB7, HOXB9, HP, HPD, ICAM1, ID1, ID2, IGF1R, IKBKB, IL33, IMP3, INA, INS, ITCH, ITGA6, ITGB3, KIT, KL, KLK10, KLK13, KLK14, KLK3, KLK8, KRT15,
KRT20, KRT5, KRT7, KRT8, L1CAM, LEF1, LGALS1, LGALS3, LMOD1, MAGEA1, MAGEA3, MAGEA4, MAGEB2, MAL, MAML2, MARCO, MCAM, MCC, MCM2, MCM3, MDM2, MGA, MGMT, MIA, MIB1,
MIF, MKI67, MLH1, MMP1, MMP14, MMP2, MMP9, MSH2, MTA1, MTOR, MTUS1, MVD, MYB, MYBL1, MYC, NDC80, NES, NFIB, NFKB1, NGF, NME1, NMI, NNMT, NODAL, NPM1,
NTRK3, NUMB, OAT, PA2G4, PAPPA, PAX2, PAX8, PCNA, PDGFRB, PDPN, PGR, PIK3CA, PIP, PLAG1, PLAGL1, PLIN2, POLE, POMC, POR, PRDM2, PRKCH, PRKD1, PROM1, PTGS2, PTS,
PURA, RAC1, RAN, RASSF1, RELA, REN, RHO, RHOA, ROCK1, ROCK2, ROPN1, RPL39, RPL39L, S100P, SDC1, SFN, SKA1, SKP2, SMAD2, SMAD3, SNAI1, SOBP, SOX10, SOX11, SOX4,
SP1, SRI, SRM, SRY, STAG2, STAM, STAR, STAT3, STOM, TERT, TGFB1, TGFB3, TIMP1, TIMP2, TIMP4, TLE5, TNF, TP53, TP63, TPX2, TRAF6, TRIM2, TTF1, TTR, TWIST1,
VCAN, VEGFA, VIM, VIP, WIF1, WT1, XIAP
